Organism: Saccharomyces cerevisiae S288C
Source: Saccharomyces Genome Database phenotype annotations

Genes whose perturbation gives this phenotype (2):
- TRK2 (Trk2p): null, classical genetics, potassium starvation, normal rubidium influx PMID:12535075
- TOK1 (Tok1p): null, classical genetics, potassium starvation, normal rubidium influx PMID:12535075

Phenotype: small molecule transport: normal (rubidium(1+))
Parent terms: is a small molecule transport: normal
